# phosphatidic acid transfer activity

Organism: Sus scrofa
Source: Gene Ontology annotations
Aspect: molecular function
Evidence codes: IBA biological aspect of ancestor; IEA electronic annotation

Removes a phosphatidic acid from a membrane or a monolayer lipid particle, transports it through the aqueous phase while protected in a hydrophobic pocket, and brings it to an acceptor membrane or lipid particle. Phosphatidic acid refers to a glycophospholipids with, in general, a saturated fatty acid bonded to carbon-1, an unsaturated fatty acid bonded to carbon-2, and a phosphate group bonded to carbon-3.

Genes annotated directly (3):
- PITPNC1 (phosphatidylinositol transfer protein cytoplasmic 1): enables, IEA
- TRIAP1 (TP53 regulated inhibitor of apoptosis 1): contributes to, IBA
- PRELID1 (PRELI domain containing 1): contributes to, IEA | enables, IBA

Genes annotated directly: enables, IBA (5):
- A0A286ZPP1
- PLTP (phospholipid transfer protein)
- PRELID2 (PRELI domain containing 2)
- PRELID3B (PRELI domain containing 3B)
- A0A8W4FFD2

Identifier: GO:1990050
Synonyms: intermembrane PA transfer activity; phosphatidic acid carrier activity
Parent terms: is a phospholipid transfer activity
